Relations of Homo sapiens FIBCD1 in curated interaction databases, through Pathway Commons

FIBCD1 interacts with APEX1 (BioGRID) [PMID 28986522]; CLDND1 (BioGRID) [PMID 33961781]; MAL (IntAct/BioGRID) [PMID 25416956, 32296183]; TMUB2 (BioGRID) [PMID 33961781]; TNFSF8 (BioGRID) [PMID 33961781]; TSPAN3 (BioGRID) [PMID 33961781].